Organism: Escherichia coli K-12
Source: Gene Ontology annotations
Aspect: biological process
Evidence codes: IDA direct assay; IEA electronic annotation

Genes annotated directly (4):
- lamB (maltose outer membrane channel/phage lambda receptor protein): involved in, IDA PMID:6444720
- malF (maltose ABC transporter membrane subunit MalF): involved in, IEA
- malG (maltose ABC transporter membrane subunit MalG): involved in, IEA
- malK (maltose ABC transporter ATP binding subunit): involved in, IEA

Complexes and other annotated entities (1):
- Maltose ABC transporter complex: involved in, IEA

GO term: maltose transmembrane transport
The process in which maltose is transported across a membrane.
Identifier: GO:1904981
Parent terms: is a maltose transport; is a carbohydrate transmembrane transport
